Pathway: glutathione biosynthesis
Species: Homo sapiens
Database: Biocyc, Enrichment Map gene sets
Identifier: GLUTATHIONESYN-PWY

Genes (3):
- GCLC (glutamate-cysteine ligase catalytic subunit)
- GSS (glutathione synthetase)
- GCLM (glutamate-cysteine ligase modifier subunit)
